Transcription factor: SP8 (Sp8 transcription factor)
Species: Homo sapiens
Database: ChEA3 tissue library, fibroblast
Content: genes co-expressed with the factor in samples of this tissue

Co-expressed genes (300):
SKOR2, POU3F3, ZIC5, FOXB2, CD300E, REPS2, CXXC4, ZFHX3, STUM, IGLC1, RP11-777B9.5, NKD2, GSG1L, HOXC12, ADAMTS20, SCN4A, SERTM1, PKNOX2, EGR3, TSPAN7, BMP8B, TNFSF11, HCK, CTLA4, OR11H6,
CROCC2, RP1-37N7.5, OR2A4, GCG, IGLV4-69, MMP13, SLC34A3, IGKV1D-43, OR2L6P, RP11-498M14.1, IMPDH1P4, RP4-560B9.5, ARL2BPP3, RP11-1H8.6, OR52E1, MTCO1P35, INS, XPO6P1, FZD10, RP5-837J1.1, AC009263.2, GKN2, ATP5F1AP7, PDZRN4, REXO1L6P,
AC127070.1, AC002310.10, FOLH1B, SNX10, CPXM1, ELOBP1, RASD1, RP11-632C17__A.1, CAPN8, C11orf96, MYO16, FIGNL2, RPS10P3, DASS-23B5.1, AC115617.2, HS3ST4, SFRP2, NCOR1P1, FOLH1, MUC5AC, BARX1, LDLRAD4, AC108039.1, RP11-298C3.2, LST1,
ZNF423, TGFB3, SDK1, RP11-120J4.1, KDM6B, IGHV3-33, RPL7P17, CH17-39B16.5, CYP11A1, TEX101, LGI2, FMO1, GUCY1A1, DLX5, RNF144A, ACTG1P19, GABRA3, DEF6, FXYD6, IGHM, KIAA1217, FGF11, SRRM4, RPL23AP46, CDC42BPG,
ALPL, FOXO4, IGSF3, GSC, CGNL1, OLFML2B, NSFP1, PDPN, MEGF10, PLCL1, CHST15, LEF1, HLA-V, COL10A1, ARHGAP4, SOX13, PATZ1, SMO, HSPA7, XIRP1, SPON1, FCGBP, SACK1H, UBE2QL1, EGLN3,
RP11-17M15.2, IGHV1-3, ROR2, OR2I1, DTX1, NR4A3, FOXO1, RP11-438J1.1, IRF8, LRRC77P, DMRTC1, SIAH1, ZIC2, PER1, ZBTB10, GHRHR, AC006445.1, OR1D4, LRRC63, UBD, JPH3, NLRP4, TMEFF1, DPPA5, DPEP3,
FGFBP2, PFKFB3, AKAP17A, SP6, TGM6, PTPRD, PNRC1, AC060834.2, LIG3, CACNG5, PRAMEF33, XXBAC-BPG181B23.6, AC129492.1, TPBGL, GIMAP4, CILP2, NRARP, DSC2, RP11-47G11.2, F5, CHGA, PNCK, RARRES2, CAMSAP1, C2,
VANGL2, TMEM95, GOLM1, C1QC, TNN, PLXDC2, CTD-2651B20.4, LSR, CH17-224D4.2, RP11-51L5.4, CDH23, CXCL13, TNRC18P3, HLA-DRB4, TNFRSF8, DISP2, CELSR3, EPYC, AC008694.3, ATF3, FGD5, CSTF2T, ONECUT2, DUX4, TRAPPC13P1,
TRABD2B, PIM1, RPL29P11, SPATA31D1, AC090804.1, MYCN, NOTCH1, FNDC1, SEZ6L, THAP12P6, RIMS3, COX6CP17, RP1-142F18.2, RP11-1223D19.5, LHFPL3, DUSP8P2, VN1R87P, SBK1, DLL1, ENPP7, HSPA6, RP11-159K7.1, FOSB, GAPDHP52, GASK1A,
GPR45, CLDN6, IGKV1-12, KLK12, PROP1, RP11-290L1.6, SPATA20P1, PI15, IGKV2D-29, CCR1, SLC25A6P1, IL13, RS1, REXO1L8P, PHF21B, OR4G11P, OR52E3P, PLEKHG7, LLNLF-136C3.1, ACTR3BP6, RP5-837O21.2, MTND4P20, GSTA10P, TDO2, EGFL6,
SLITRK3, AC019178.3, RFX6, RPL34P27, TSPAN11, CADPS2, ZSWIM4, IGLV8-61, RP11-191L9.5, PROX1, TMBIM7P, TPPP2, RP11-578F21.4, GABRA1, IGLV3-25, R3HDM2P2, POU4F2, SLC22A7, MMP9, DCAF12L1, PCDH19, HEY2, DUX4L9, NOD2, SACK1B,
TYMP, KIF1C, AL021546.6, TRBV6-9, WDR87, TMEM252, MTRNR2L5, SLAMF8, GALNT17, KLHL14, GIGYF1, IGHV1-12, LAMA1, CASKP1, FGD1, COL6A5, IGKV1-33, LCP2, CLEC6A, ZNF48, TRAF6P1, COL23A1, EDNRB, IGLV1-62, LRRC61
